microRNA set: MRPL51
Species: Homo sapiens
Database: miEAA, miRTarBase mature

microRNAs (38):
hsa-let-7d-5p hsa-miR-103a-3p hsa-miR-107 hsa-miR-1178-3p hsa-miR-1229-3p hsa-miR-1827 hsa-miR-26a-5p hsa-miR-3125 hsa-miR-3618 hsa-miR-3672 hsa-miR-376a-3p hsa-miR-376b-3p hsa-miR-3916 hsa-miR-3934-3p hsa-miR-4524a-3p hsa-miR-518d-5p hsa-miR-518e-5p hsa-miR-518f-5p hsa-miR-519a-5p hsa-miR-519b-5p hsa-miR-519c-5p hsa-miR-520c-5p hsa-miR-520g-5p hsa-miR-522-5p hsa-miR-523-5p
hsa-miR-526a-5p hsa-miR-570-3p hsa-miR-6511a-3p hsa-miR-6511b-3p hsa-miR-6784-3p hsa-miR-6802-3p hsa-miR-6859-5p hsa-miR-6862-3p hsa-miR-6864-3p hsa-miR-6866-5p hsa-miR-6869-5p hsa-miR-8055 hsa-miR-877-5p
